# buruli ulcer disease

Organism: Homo sapiens
Source: Harmonizome dataset DISEASES Text-mining Gene-Disease Association Evidence Scores
Set type: disease
Association: gene-disease associations from automated text-mining of biomedical literature
Measurement: association by text-mining

A primary bacterial infectious disease that results_in infection located_in skin or located_in subcutaneous tissue, has_material_basis_in Mycobacterium ulcerans, which could be transmitted_by insects. The bacterium produces a toxin, named mycolactone, which causes subcutaneous fat necrosis and inhibits an immune response. The infection has_symptom nodule, which is a painless, mobile swelling in the skin. (Human Disease Ontology, DOID_0050456)

Genes (4):
- URB2 (URB2 ribosome biogenesis homolog)
- NELFCD (negative elongation factor complex member C/D)
- IL4 (interleukin 4)
- TNF (tumor necrosis factor)
